# autosomal dominant intellectual developmental disorder 74

Organism: Caenorhabditis elegans
Source: Alliance of Genome Resources disease annotations
Evidence codes: IEA electronic annotation

An autosomal dominant intellectual developmental disorder characterized by global developmental delay, including delay of gross and fine motor skills and speech delay, and variable subtle dysmorphic facial features that has material basis in heterozygous mutation in the HNRNPC gene on chromosome 14q11.

Associated genes (1):
- hrpc-1 (RRM domain-containing protein): implicated via orthology, IEA based on HNRNPC (Hsa)

Identifier: DOID:0061047
Synonyms: MRD74
Parent terms: is a autosomal dominant intellectual developmental disorder
